Organism: Xenopus tropicalis
Source: Gene Ontology annotations
Aspect: molecular function
Evidence codes: IBA biological aspect of ancestor; IEA electronic annotation

Genes annotated directly (3):
- nop53 (NOP53 ribosome biogenesis factor): enables, IBA
- mrpl18 (mitochondrial ribosomal protein L18): enables, IBA
- rpl5 (ribosomal protein L5): enables, IEA

GO term: 5S rRNA binding
Binding to a 5S ribosomal RNA, the smallest RNA constituent of a ribosome.
Identifier: GO:0008097
Parent terms: is a rRNA binding
